lysophospholipid translocation
Mus musculus, Gene Ontology annotations

The movement of a lysophospholipid molecule from one leaflet of a membrane bilayer to the opposite leaflet.

Identifier: GO:0140329
Parent terms: is a phospholipid translocation; is a lysophospholipid transport
Aspect: biological process
Evidence codes: IBA biological aspect of ancestor; IEA electronic annotation; ISO sequence orthology

Genes annotated directly (1):
- Mfsd2a (MFSD2 lysolipid transporter A, lysophospholipid): involved in, IBA; IEA; ISO
